Gene set: response to purine-containing compound
Species: Homo sapiens
Database: Harmonizome dataset GO Biological Process Annotations 2015
Description: Any process that results in a change in state or activity of a cell or an organism (in terms of movement, secretion, enzyme production, gene expression, etc.) as a result of a purine-containing compound stimulus. (Gene Ontology, GO_0014074)
Link: http://amigo.geneontology.org/amigo/term/GO:0014074
Set type: biological process

Genes (133):
- AACS (acetoacetyl-CoA synthetase)
- AANAT (aralkylamine N-acetyltransferase)
- ADIPOQ (adiponectin, C1Q and collagen domain containing)
- ADSS2 (adenylosuccinate synthase 2)
- AGXT (alanine--glyoxylate aminotransferase)
- AKAP6 (A-kinase anchoring protein 6)
- AKAP9 (A-kinase anchoring protein 9)
- ALDH3A1 (aldehyde dehydrogenase 3 family member A1)
- APEX1 (apurinic/apyrimidinic endodeoxyribonuclease 1)
- AQP1 (aquaporin 1 (Colton blood group))
- AQP8 (aquaporin 8)
- AQP9 (aquaporin 9)
- AREG (amphiregulin)
- ASS1 (argininosuccinate synthase 1)
- BCKDHB (branched chain keto acid dehydrogenase E1 subunit beta)
- BIRC2 (baculoviral IAP repeat containing 2)
- BRAF (B-Raf proto-oncogene, serine/threonine kinase)
- BSG (basigin (Ok blood group))
- CAD (carbamoyl-phosphate synthetase 2, aspartate transcarbamylase, and dihydroorotase)
- CARM1 (coactivator associated arginine methyltransferase 1)
- CASP1 (caspase 1)
- CASQ2 (calsequestrin 2)
- CCL2 (C-C motif chemokine ligand 2)
- CDO1 (cysteine dioxygenase type 1)
- CFTR (CF transmembrane conductance regulator)
- CHEK1 (checkpoint kinase 1)
- CITED1 (Cbp/p300 interacting transactivator with ED-rich tail 1)
- CNGA3 (cyclic nucleotide gated channel subunit alpha 3)
- COL1A1 (collagen type I alpha 1 chain)
- CPS1 (carbamoyl-phosphate synthase 1)
- CREM (cAMP responsive element modulator)
- CRHBP (corticotropin releasing hormone binding protein)
- CYP11A1 (cytochrome P450 family 11 subfamily A member 1)
- CYP17A1 (cytochrome P450 family 17 subfamily A member 1)
- DGKQ (diacylglycerol kinase theta)
- DHODH (dihydroorotate dehydrogenase (quinone))
- DMTN (dematin actin binding protein)
- DUOX1 (dual oxidase 1)
- DUOX2 (dual oxidase 2)
- DUSP1 (dual specificity phosphatase 1)
- EGR1 (early growth response 1)
- EGR2 (early growth response 2)
- EGR3 (early growth response 3)
- EGR4 (early growth response 4)
- FKBP1A (FKBP prolyl isomerase 1A)
- FOS (Fos proto-oncogene, AP-1 transcription factor subunit)
- FOSB (FosB proto-oncogene, AP-1 transcription factor subunit)
- FOSL1 (FOS like 1, AP-1 transcription factor subunit)
- FOSL2 (FOS like 2, AP-1 transcription factor subunit)
- GNAL (G protein subunit alpha L)
- GPD1 (glycerol-3-phosphate dehydrogenase 1)
- GSTM2 (glutathione S-transferase mu 2)
- HCN1 (hyperpolarization activated cyclic nucleotide gated potassium channel 1)
- HCN2 (hyperpolarization activated cyclic nucleotide gated potassium and sodium channel 2)
- HCN3 (hyperpolarization activated cyclic nucleotide gated potassium channel 3)
- HCN4 (hyperpolarization activated cyclic nucleotide gated potassium channel 4)
- HMGCS1 (3-hydroxy-3-methylglutaryl-CoA synthase 1)
- HSP90B1 (heat shock protein 90 beta family member 1)
- IGFBP5 (insulin like growth factor binding protein 5)
- IL1B (interleukin 1 beta)
- IL6 (interleukin 6)
- INPP5K (inositol polyphosphate-5-phosphatase K)
- ITPR2 (inositol 1,4,5-trisphosphate receptor type 2)
- JUN (Jun proto-oncogene, AP-1 transcription factor subunit)
- JUNB (JunB proto-oncogene, AP-1 transcription factor subunit)
- JUND (JunD proto-oncogene, AP-1 transcription factor subunit)
- KCNE1 (potassium voltage-gated channel subfamily E regulatory subunit 1)
- KCNJ11 (potassium inwardly rectifying channel subfamily J member 11)
- KCNQ1 (potassium voltage-gated channel subfamily Q member 1)
- MMP19 (matrix metallopeptidase 19)
- NDUFS4 (NADH:ubiquinone oxidoreductase subunit S4)
- NOX4 (NADPH oxidase 4)
- OXT (oxytocin/neurophysin I prepropeptide)
- P2RX1 (purinergic receptor P2X 1)
- P2RX2 (purinergic receptor P2X 2)
- P2RX3 (purinergic receptor P2X 3)
- P2RX4 (purinergic receptor P2X 4)
- P2RX7 (purinergic receptor P2X 7)
- P2RY11 (purinergic receptor P2Y11)
- PANX1 (pannexin 1)
- PAX4 (paired box 4)
- PDE2A (phosphodiesterase 2A)
- PDE3A (phosphodiesterase 3A)
- PDXP (pyridoxal phosphatase)
- PER1 (period circadian regulator 1)
- PFKFB1 (6-phosphofructo-2-kinase/fructose-2,6-biphosphatase 1)
- PKLR (pyruvate kinase L/R)
- PLA2G5 (phospholipase A2 group V)
- PLAT (plasminogen activator, tissue type)
- PPARG (peroxisome proliferator activated receptor gamma)
- PPARGC1B (PPARG coactivator 1 beta)
- PRKAA1 (protein kinase AMP-activated catalytic subunit alpha 1)
- PTEN (phosphatase and tensin homolog)
- PTGS2 (prostaglandin-endoperoxide synthase 2)
- PTK2B (protein tyrosine kinase 2 beta)
- PTPRN (protein tyrosine phosphatase receptor type N)
- RAP1A (RAP1A, member of RAS oncogene family)
- RAP1B (RAP1B, member of RAS oncogene family)
- RAPGEF1 (Rap guanine nucleotide exchange factor 1)
- RAPGEF2 (Rap guanine nucleotide exchange factor 2)
- RAPGEF3 (Rap guanine nucleotide exchange factor 3)
- RELA (RELA proto-oncogene, NF-kB subunit)
- REN (renin)
- RYR1 (ryanodine receptor 1)
- RYR2 (ryanodine receptor 2)
- RYR3 (ryanodine receptor 3)
- SDC1 (syndecan 1)
- SDC2 (syndecan 2)
- SELL (selectin L)
- SFTPC (surfactant protein C)
- SLC26A3 (solute carrier family 26 member 3)
- SLC26A6 (solute carrier family 26 member 6)
- SLC5A5 (solute carrier family 5 member 5)
- SLC6A1 (solute carrier family 6 member 1)
- SLC6A3 (solute carrier family 6 member 3)
- SLC6A4 (solute carrier family 6 member 4)
- SLC8A1 (solute carrier family 8 member A1)
- SLC8A3 (solute carrier family 8 member A3)
- SOD1 (superoxide dismutase 1)
- SPARC (secreted protein acidic and cysteine rich)
- SPHK1 (sphingosine kinase 1)
- SREBF1 (sterol regulatory element binding transcription factor 1)
- SSH1 (slingshot protein phosphatase 1)
- STAR (steroidogenic acute regulatory protein)
- STAT1 (signal transducer and activator of transcription 1)
- STC1 (stanniocalcin 1)
- TEK (TEK receptor tyrosine kinase)
- THBD (thrombomodulin)
- TRPC3 (transient receptor potential cation channel subfamily C member 3)
- TRPV1 (transient receptor potential cation channel subfamily V member 1)
- VGF (VGF nerve growth factor inducible)
- WNT10B (Wnt family member 10B)
- WT1 (WT1 transcription factor)
